Disease: HIV disease progression
Species: Homo sapiens
Database: DisGeNET, all sources
UMLS: C1141957
Class: Disease or Syndrome

Score 0.1 to 0.3 (1):
CCR5

Score below 0.1, mostly text-mined (53):
HLA-B, CXCR4, CD38, HLA-C, CCL5, APOBEC3G, GEM, KIR3DL1, CCR2, BST2, CXCL10, S100B, CXCL12, TNF, ACTG1, AGRP, APOE, CCR6, CX3CR1, CYP1A2, CYP2B6, HLA-DQB1, ICAM1, IFNG, IL6,
IL7R, CXCR1, IL10, IL17A, IRF1, ITIH4, KIR2DS1, KIR2DS4, KIR3DL2, KIR3DS1, KLRC1, KLRC2, MBL2, CXCL11, SLC2A1, VDR, EIF3D, ARTN, CXCL13, HCP5, POLR1H, TLR7, ERVK-6, RNF39, FCRL4,
APOBEC3F, IFNL3, ERVK-32
